microRNA set: GGUUCUA
Species: Homo sapiens
Database: miEAA, miRBase Seed family mature

microRNAs (1):
hsa-miR-182-3p
